Gene list: PMC2781439__F7
Species: Homo sapiens
Database: Harmonizome dataset PFOCR Pathway Figure Associations 2024
Description: Speculative model depicting mono-ubiquitination-dependent and independent functions of the FA-BRCA pathway in DNA replication-associated repair processes (Pathway Figure Optical Character Recognition, )
Study: PMC2781439
Link: https://pfocr.wikipathways.org/figures/PMC2781439__F7.html
Set type: pathway
Association: protein-pathway associations extracted from figures in published literature
Measurement: association by literature curation

Genes (8):
- ID2 (inhibitor of DNA binding 2)
- FANCD2 (FA complementation group D2)
- USP1 (ubiquitin specific peptidase 1)
- REV1 (REV1 DNA directed polymerase)
- RAD18 (RAD18 E3 ubiquitin protein ligase)
- UBE2T (ubiquitin conjugating enzyme E2 T)
- ATR (ATR checkpoint kinase)
- PCNA (proliferating cell nuclear antigen)
